# hypomyelinating leukodystrophy 24

Organism: Xenopus tropicalis
Source: Alliance of Genome Resources disease annotations
Evidence codes: IEA electronic annotation

A hypomyelinating leukodystrophy characterized by global developmental delay and neurologic deterioration that has material basis in heterozygous mutation in the ATP11A gene on chromosome 13q34.

Associated genes (1):
- atp11a (ATPase, class VI, type 11A): implicated via orthology, IEA based on ATP11A (Hsa)

Identifier: DOID:0070406
Synonyms: HLD24
Parent terms: is a autosomal dominant disease; is a hypomyelinating leukodystrophy
